Compounds and their targets, Probes & Drugs
Organism: Homo sapiens

PD181925: ABL1 (cellular pActivity 5.16); BCR (cellular pActivity 5.16); ABCB1 (cellular pActivity 4.56)
PD140643: ABL1 (cellular pActivity 5.21); BCR (cellular pActivity 5.21); CRBN (cellular pActivity 5.21)
SNIPER(ABL)-24: ABL1 (cellular pActivity 5.3); BCR (cellular pActivity 5.3)
SNIPER(ABL)-15: ABL1 (cellular pActivity 5.3); BCR (cellular pActivity 5.3)
SNIPER(ABL)-47: ABL1 (cellular pActivity 5.7); BCR (cellular pActivity 5.7)
GMB-101: ABL1 (cellular pActivity 5.7); BCR (cellular pActivity 5.7)
SNIPER(ABL)-21: ABL1 (cellular pActivity 5.7); BCR (cellular pActivity 5.7); BIRC2 (cellular pActivity 6.66)
WAY-342673: ABL1 (cellular pActivity 5.89); BCR (cellular pActivity 5.89)
P10P: ABL1 (cellular pActivity 6.2); BCR (cellular pActivity 6.2)
PD142697: ABL1 (cellular pActivity 6.21); BCR (cellular pActivity 6.21)
P22As: ABL1 (cellular pActivity 6.3); BCR (cellular pActivity 6.3)
BCR-ABL-IN-8: ABL1 (cellular pActivity 6.35); ETV6 (cellular pActivity 6.35); BCR (cellular pActivity 6.17)
P13As: ABL1 (cellular pActivity 6.4); BCR (cellular pActivity 6.4)
Azo-PROTAC-2C: ABL1 (cellular pActivity 6.41); BCR (cellular pActivity 6.41)
GMB-475: ABL1 (cellular pActivity 6.47); BCR (cellular pActivity 6.47); VHL (cellular pActivity 6.47)
P16As: ABL1 (cellular pActivity 6.52); BCR (cellular pActivity 6.52)
SNIPER(ABL)-33: ABL1 (cellular pActivity 6.52); BCR (cellular pActivity 6.52)
SNIPER(ABL)-19: ABL1 (cellular pActivity 6.52); BCR (cellular pActivity 6.52)
PD172765: ABL1 (cellular pActivity 6.61); BCR (cellular pActivity 6.61)
P19As: ABL1 (cellular pActivity 6.7); BCR (cellular pActivity 6.7); CRBN (cellular pActivity 5.99)
PD172772: ABL1 (cellular pActivity 6.9); BCR (cellular pActivity 6.9)
Azo-PROTAC-3C: ABL1 (cellular pActivity 6.94); BCR (cellular pActivity 6.94)
PD173315: ABL1 (cellular pActivity 6.96); BCR (cellular pActivity 6.96)
PD172764: ABL1 (cellular pActivity 7.02); BCR (cellular pActivity 7.02)
IMA-6-5-6-CRBN: ABL1 (cellular pActivity 7.03); BCR (cellular pActivity 7.03)
P22P: ABL1 (cellular pActivity 7.15); BCR (cellular pActivity 7.15)
P16P: ABL1 (cellular pActivity 7.15); BCR (cellular pActivity 7.15)
P13P: ABL1 (cellular pActivity 7.15); BCR (cellular pActivity 7.15)
Azo-PROTAC-4C: ABL1 (cellular pActivity 7.21); BCR (cellular pActivity 7.21)
P19D: ABL1 (cellular pActivity 7.25); BCR (cellular pActivity 7.25)
P13D: ABL1 (cellular pActivity 7.25); BCR (cellular pActivity 7.25)
P10D: ABL1 (cellular pActivity 7.25); BCR (cellular pActivity 7.25)
PD142699: ABL1 (cellular pActivity 7.4); BCR (cellular pActivity 7.4)
PD142705: ABL1 (cellular pActivity 7.42); BCR (cellular pActivity 7.42)
PD142701: ABL1 (cellular pActivity 7.46); BCR (cellular pActivity 7.46)
GMB-805: ABL1 (cellular pActivity 7.52); BCR (cellular pActivity 7.52)
IMA-6-5-6-VHL: ABL1 (cellular pActivity 7.53); BCR (cellular pActivity 7.53)
PD172756: ABL1 (cellular pActivity 7.58); BCR (cellular pActivity 7.58)
IMA-6-2-2-6-CRBN: ABL1 (cellular pActivity 7.59); BCR (cellular pActivity 7.59)
IMA-6-2-2-VHL: ABL1 (cellular pActivity 7.62); BCR (cellular pActivity 7.62)
